PACSIN2 (Homo sapiens): relations recorded in MSigDB transcription factor motif sets

PACSIN2 has its expression controlled by EGR1; RFX1; SP1.